Gene list: Intramuscular_adipose_tissue
Species: Homo sapiens
Database: Enrichr library Jensen TISSUES
Set type: genes or proteins expressed in a tissue or cell type
Resource: http://tissues.jensenlab.org/

Genes (14):
- ACSF3 (acyl-CoA synthetase family member 3)
- ACSL4 (acyl-CoA synthetase long chain family member 4)
- C6orf52 (chromosome 6 open reading frame 52)
- CCDC71L (coiled-coil domain containing 71 like)
- CCL26 (C-C motif chemokine ligand 26)
- EFCAB11 (EF-hand calcium binding domain 11)
- FSD2 (fibronectin type III and SPRY domain containing 2)
- JCAD (junctional cadherin 5 associated)
- MAT2B (methionine adenosyltransferase 2 non-catalytic beta subunit)
- MXRA8 (matrix remodeling associated 8)
- PDHB (pyruvate dehydrogenase E1 subunit beta)
- RPL27A (ribosomal protein L27a)
- VRTN (vertebrae development associated)
- ZNF423 (zinc finger protein 423)
